Zfp768 (zinc finger protein 768)
Mus musculus, DoRothEA, low-confidence levels D and E

Confidence scale: A (highest, curated) to E (lowest, predicted from motifs or co-expression)

Confidence E, positive mode of regulation (913):
1700030K09Rik, 2310011J03Rik, 2310033P09Rik, 2310061I04Rik, 2510002D24Rik, 2510039O18Rik, 2900026A02Rik, 4930590J08Rik, 4931414P19Rik, 4933427D14Rik, 6430571L13Rik, Aanat, Abcb11, Abcb4, Abcb8, Abcb9, Abcc10, Abcd1, Abhd14b, Abhd6, Abhd8, Abi3bp, Acd, Acot8, Acss1,
Adam17, Adamtsl5, Adap1, Adck1, Adck2, Adck5, Adcyap1r1, Add2, Add3, Adgrb2, Adprhl1, Adprs, Aebp1, Agbl5, Ago3, Agpat1, Agpat3, Agtr1a, Agtr1b, AI837181, Aire, Akt1s1, Alas2, Aldh3a1, Aldh3a2,
Aldh3b1, Aldh3b2, Aldh3b3, Alkbh2, Alkbh4, Alkbh5, Alkbh7, Amotl2, Ampd2, Angpt4, Angptl2, Angptl6, Ankrd54, Antxrl, Ap2a1, Ap3s2, Ap4m1, Apol10a, Apol10b, Apol11a, Apol11b, Apol9a, Apol9b, Arap3, Arfgef3,
Arhgap27, Arhgap8, Arhgef11, Armc5, Arpin, Asb1, Astn2, Asxl1, Atoh8, AU015836, Aurkaip1, Axin1, B020011L13Rik, B4gat1, Bad, Banp, BC017158, Bcat2, Bcl2l14, Bcl3, Bcs1l, Bin1, Bmal1, Bola1, Borcs6,
Bpi, Bpifb1, Brap, Brat1, Brms1, Brsk1, Btbd18, Btbd2, Btbd6, C030006K11Rik, C8b, Ca7, Cabp1, Cacfd1, Cactin, Camk2g, Capg, Carhsp1, Casp6, Casq2, Cbx7, Cby1, Cc2d2a, Ccdc102a, Ccdc106,
Ccdc127, Ccdc22, Ccdc24, Ccdc51, Ccdc88b, Ccdc92, Ccdc9b, Ccnh, Ccr10, Cd19, Cd2, Cd38, Cd4, Cd82, Cd8a, Cd8b1, Cdc20b, Cdip1, Cdk18, Cdk20, Cdk5, Cdk5rap2, Cdpf1, Cela3a, Cela3b,
Cemip, Cep164, Ces1b, Ces1c, Ces1d, Ces1g, Ces1h, Cfap70, Chchd4, Chdh, Chit1, Chmp1a, Chrd, Chrdl2, Chrna9, Chst12, Chtf8, Ciao3, Cibar2, Cit, Ciz1, Clcn5, Clu, Cnn1, Cnnm3,
Cnot3, Cnppd1, Cntn2, Cntnap1, Coa6, Coa8, Cog4, Col15a1, Col4a4, Commd7, Cops9, Coq8a, Coq9, Cox19, Cplane2, Cpne5, Cpt1c, Cptp, Creg2, Crhr1, Crtac1, Csk, Csnk1e, Ctbp1, Ctdsp1,
Ctsc, Cuedc2, Cyb561d1, Cyhr1, Cyth4, D630003M21Rik, Dcp1b, Dctn1, Ddias, Defb25, Depdc5, Dgat1, Dgcr2, Dgcr6, Dhrs4, Dhx15, Dicer1, Dld, Dlgap4, Dmac2, Dnajb2, Dnajc4, Dnal4, Dnmt3b, Dnmt3c,
Dohh, Dpf1, Dpf2, Dph6, Dpp3, Dpp4, Drc3, Dusp26, Dvl1, Dvl2, Dyrk1b, Ebi3, Eci1, Ecsit, Ect2, Ehmt2, Eif3h, Eif4e3, Elac2, Elmo2, Elmod3, Elof1, Elp5, Elp6, Emid1,
Endov, Eng, Enkd1, Entpd4, Entpd4b, Entrep3, Eps8l1, Ergic1, Esrp1, Esrra, Evi5l, Exd2, Faim2, Fam178b, Fam193a, Fam193b, Fam222b, Fam234a, Fam3a, Fam50b, Fam53b, Fam98c, Fastk, Fbrs, Fbrsl1,
Fbxo46, Fbxw10, Fbxw4, Fbxw5, Fcho1, Fdx2, Fez2, Fgd2, Fgfr2, Fiz1, Fntb, Frmd4b, Frs3, Fuz, Fxn, Fxr2, Fxyd2, Fzr1, Gal3st1, Ganab, Gars1, Gas2l2, Gata1, Gata4, Gatd1,
Gbgt1, Gdap1l1, Gdpd5, Gemin7, Gfer, Ggt1, Ghr, Ghrh, Ghrl, Git1, Gldc, Glo1, Glp2r, Gna11, Gphr, Gpr108, Gpr137, Gpr55, Gpr68, Grip2, Grk6, Grm4, Grtp1, Gsn, Gstk1,
Gstm7, Gtf3c5, Gucd1, H1f8, Hacl2, Hagh, Haus7, Hcrtr1, Hdac11, Hdhd3, Hdhd5, Hes6, Hexim1, Hgh1, Hid1, Hif3a, Higd2a, Hinfp, Hira, Hirip3, Hmg20b, Hmox1, Hpd, Hs1bp3, Igdcc3,
Igsf3, Igsf9b, Il10, Il17rd, Il1rap, Il1rl1, Il22ra1, Ing4, Ino80e, Inpp5b, Inppl1, Ints1, Ints11, Ints15, Ip6k1, Irf2bp1, Irf4, Isoc2a, Isoc2b, Isyna1, Jade2, Jdp2, Jund, Kat14, Kazn,
Kcng4, Kcnk3, Kctd10, Kctd14, Kctd2, Kctd21, Keap1, Khdrbs3, Kif1c, Kif24, Klc2, Klc3, Klc4, Klhdc3, Klhl22, Klk10, Kpnb1, Kptn, Ksr1, Lamb2, Laptm5, Leng1, Lgals2, Lin7b, Lin7c,
Lman2l, Lrfn1, Lrit1, Lrp10, Lrrc14, Lrrc23, Lrrc27, Lrrc45, Lrrc47, Lrsam1, Lsm14b, Ltf, Ly6g6c, Lyzl6, Macf1, Madd, Maf1, Magi3, Map1lc3b, Map2k2, Map2k7, Map3k10, Map3k13, Mark4, Masp1,
Mast2, Maz, Mb, Mbd3, Mboat7, Mcat, Mcrip2, Mctp2, Med22, Med9, Megf8, Men1, Mepce, Mettl25b, Mgat4b, Mib2, Micos10, Mief2, Mif, Misp3, Mitf, Mkks, Mknk2, Mllt1, Mmrn2,
Mon1a, Mov10l1, Mpig6b, Mrc2, Mroh5, Mroh7, Mrpl11, Mrpl27, Mrpl28, Mrpl34, Mrpl43, Mrpl57, Mrps24, Mrps26, Mrto4, Msmp, Mtfp1, Mtfr1l, Mtres1, Mtrf1, Mtrfr, Mul1, Myl2, Mylk, Myom3,
Mypop, Naa60, Naif1, Nap1l4, Ncoa4, Ndufa2, Ndufb10, Ndufb5, Ndufb7, Ndufs7, Neb, Necab3, Nelfb, Neurl4, Nf2, Nfkbil1, Nfs1, Nfyc, Nmnat1, Nol11, Nol3, Npffr2, Nprl3, Nr1h4, Nr2f6,
Nrtn, Nsun5, Ntf5, Nubp2, Nucks1, Nudcd3, Nudt16l1, Numa1, Nup62, Nupr1, Ocel1, Ogg1, Olah, Or10h1, Or10h1b, Or10h5, Or4x5, Or6s1, Or9q2, Orai3, Osbpl2, Osm, Otog, Ovol3, P3h4,
Pacs2, Pank4, Paox, Papln, Paqr7, Pard6a, Parp16, Pars2, Pcbd1, Pcgf1, Pcif1, Pcnt, Pcsk4, Pctp, Pde2a, Pde4a, Pde6d, Pde8a, Pdk1, Pdk2, Peli3, Pex6, Phactr3, Phc2, Pheta1,
Pias4, Pigq, Pih1d1, Pin1, Pin1rt1, Pip4k2b, Pkd1, Pkn1, Pknox2, Plb1, Plce1, Plcg2, Plekho2, Plin4, Plppr2, Pltp, Plxnd1, Pnpla6, Poldip3, Pole, Polrmt, Ppargc1b, Ppid, Ppp1r12c, Ppp1r26,
Ppp1r37, Ppp1r3f, Ppp2r2d, Ppp2r5d, Prcp, Prkch, Prmt1, Prmt2ip, Prmt3, Procr, Prpf31, Prr12, Prr14, Prx, Psmd9, Psmg4, Pspn, Ptpn23, Pwwp2b, Pygo2, Qrich2, R3hcc1, Rab11fip3, Rab11fip5, Rab3d,
Rab40c, Rab8a, Rabep2, Rabl2, Rad52, Ralgds, Ranbp3, Rap1gap, Rapgef3, Rbck1, Rbm10, Rbm3, Rcc1l, Rccd1, Repin1, Retreg2, Rexo4, Rfng, Rfx1, Rfxank, Rgs3, Rhog, Ric8a, Rilpl1, Riok3,
Rita1, Rmnd5b, Rnaseh2c, Rnf167, Rnf208, Rnf215, Rnf220, Rnf38, Rnf5, Rnpepl1, Rogdi, Rpap1, Rpp25l, Rps19bp1, Rpusd3, Rsad1, Ryr1, S100a8, Sac3d1, Samd7, Sar1a, Sash1, Scaf1, Scap, Scrib,
Scyl1, Sdc3, Sec14l2, Sema3b, Sema4b, Serinc2, Serpinf2, Serpinh1, Sfta2, Sgf29, Sgsm2, Sh2b1, Sh2d3c, Sh2d4b, Sh3bp5l, Sharpin, Shq1, Sirt2, Sirt3, Sirt4, Sirt5, Six5, Slc12a9, Slc16a1, Slc1a6,
Slc24a2, Slc25a10, Slc25a11, Slc25a42, Slc27a1, Slc2a6, Slc35e2, Slc4a2, Slc4a4, Slc4a5, Slc51a, Slc5a5, Slc6a1, Slc6a20a, Slc6a20b, Slc6a8, Slc9a1, Smg5, Smug1, Snap47, Snapin, Sncg, Snph, Snrnp25, Snrnp35,
Snupn, Snx21, Sox12, Spata13, Spata2, Spata20, Spats2l, Specc1l, Speg, Spout1, Spr, Sprn, Spsb2, Ssh3, Ssna1, Sstr3, St3gal2, Stambpl1, Stard10, Stk25, Stra8, Stub1, Sugp1, Sult2b1, Sun2,
Supt5, Tab1, Taco1, Tada3, Taf6, Tarbp2, Tardbp, Tbata, Tbc1d10b, Tbc1d13, Tbc1d17, Tcap, Tcea2, Tcerg1, Tcf3, Tcirg1, Tenm2, Tesk1, Tex2, Tex264, Tfeb, Tfpt, Thap11, Thap3, Thap4,
Thap7, Thbs1, Them6, Thumpd2, Tigd5, Timm23, Timm29, Timm44, Tinagl1, Tle5, Tmc2, Tmco4, Tmem100, Tmem11, Tmem115, Tmem121, Tmem129, Tmem132b, Tmem134, Tmem143, Tmem145, Tmem161a, Tmem185a, Tmem186, Tmem203,
Tmem219, Tmem223, Tmem25, Tmem250, Tmem38a, Tmem39b, Tmem40, Tmem42, Tmem74, Tmem79, Tmem9, Tmem94, Tmem9b, Tmprss13, Tmprss6, Tmub2, Tnfaip8, Tnrc18, Tor2a, Tpra1, Tprg1l, Tprn, Tradd, Traf1, Tram1l1,
Trappc2l, Trim28, Trim41, Trim65, Trim68, Trim8, Trmt1, Trp53i13, Tsc2, Tsc22d4, Tsku, Tspan18, Tsr3, Tssc4, Ttc16, Ttll3, Ttll6, Tysnd1, Uba1, Ubac1, Ube2j2, Ube3b, Ubl4a, Ubl7, Ubtf,
Ubxn6, Uck1, Uck2, Uckl1, Upb1, Upk1a, Uqcc1, Uqcc3, Urgcp, Usf2, Ushbp1, Usp19, Usp21, Usp43, Utp11, Vcf2, Vgll4, Vps26b, Vps37d, Vps72, Vwa5b1, Wdfy4, Wdr13, Wdr24, Wdr72,
Wdr83os, Wdtc1, Wiz, Wrap53, Wscd2, Xkr8, Xrcc1, Yjefn3, Zbtb12, Zbtb22, Zbtb45, Zc2hc1c, Zc3h4, Zc3hc1, Zcchc3, Zdhhc22, Zdhhc7, Zer1, Zfp13, Zfp141, Zfp174, Zfp212, Zfp213, Zfp219, Zfp282,
Zfp319, Zfp341, Zfp358, Zfp386, Zfp408, Zfp41, Zfp423, Zfp444, Zfp511, Zfp524, Zfp526, Zfp553, Zfp574, Zfp579, Zfp623, Zfp637, Zfp653, Zfp672, Zfp688, Zfp691, Zfp703, Zfp719, Zfp764, Zfp764l1, Zfp771,
Zfp786, Zfp853, Zfp865, Zfpl1, Zfyve19, Zfyve21, Zglp1, Zmat5, Znrf1, Znrf4, Zswim1, Zswim4, Zswim9
